Organism: Homo sapiens
Source: ScType database
Tissue: Liver

Expressed markers (6):
ANPEP, CD44, EPCAM, POU5F1, PROM1, THY1

Cell type: Cancer stem cells, Liver
